Organism: Homo sapiens
Source: Gene Ontology annotations (part 2 of 2)
Aspect: biological process
Further genes annotated only to more specific terms: 695
Evidence codes: IBA biological aspect of ancestor; IDA direct assay; IEA electronic annotation; IMP mutant phenotype; ISS sequence or structural similarity; NAS non-traceable author statement; TAS traceable author statement

Genes annotated directly, continued:
- ZMYND15: involved in, IEA; IBA
- LEF1: involved in, IMP PMID:18579517; IDA PMID:18794125; IDA PMID:19653274
- ZHX3 (zinc fingers and homeoboxes 3): involved in, IDA PMID:12659632
- HMGA1: involved in, IMP PMID:16901784
- PRAME: involved in, IDA PMID:16179254; IEA
- BCLAF1: acts upstream of or within, IDA PMID:10330179 | involved in, TAS PMID:10330179
- KAT5: involved in, IDA PMID:17360565
- ACTRT1 (actin related protein T1): involved in, IDA PMID:28869610
- ZBTB4: involved in, IDA PMID:16354688
- ZNF350: involved in, IDA PMID:11090615
- ZNF540: involved in, IDA PMID:16815308; IEA
- CENPF: involved in, IDA PMID:15677469
- FOXK2: involved in, IDA PMID:20810654; IDA PMID:25451922; IEA
- CBFA2T2: involved in, IDA PMID:23251453; IEA; IBA
- SIRT2 (sirtuin 2): involved in, IDA PMID:12887892
- NR3C1: involved in, IDA PMID:1894621
- SMAD4: involved in, IDA PMID:8774881
- ARID4A (AT-rich interaction domain 4A): involved in, IDA PMID:12724404
- PIAS4: involved in, IDA PMID:11248056; NAS PMID:9724754
- SOX13 (SRY-box transcription factor 13): involved in, IMP PMID:20028982
- PCGF2: involved in, NAS PMID:22325352; NAS PMID:34680880
- BAHD1: involved in, IMP PMID:19666599; IBA
- DAXX: involved in, IDA PMID:12140263; IDA PMID:15572661
- RCOR3: involved in, NAS PMID:32101746; IBA
- ING4: involved in, IDA PMID:15029197
- MGA (MAX dimerization protein MGA): involved in, NAS PMID:22325352
- VDR: acts upstream of or within, IDA PMID:11891224
- TFDP1: involved in, NAS PMID:22325352; NAS PMID:23842645
- NR1H2: involved in, IDA PMID:12393874
- RBBP7: involved in, NAS PMID:22560079
- ZNF777: involved in, IMP PMID:31856708
- ATXN1: involved in, IDA PMID:15016912
- CRY1: involved in, IDA PMID:12397359; IDA PMID:23133559; ISS; IBA; 1 more
- SMARCA2 (SWI/SNF related BAF chromatin remodeling complex subunit ATPase 2): involved in, IDA PMID:12065415
- MECP2 (methyl-CpG binding protein 2): involved in, IDA PMID:11441023; IEA
- SOX9: involved in, IMP PMID:20651055
- ATP8B1: involved in, IMP PMID:16628629
- ID2: involved in, IDA PMID:14627819; IEA
- KDM4A: involved in, IDA PMID:16024779
- HEY1: involved in, IDA PMID:15485867
- PBXIP1: involved in, IDA PMID:10825160
- TP63: involved in, IDA PMID:12446784
- SOX7: involved in, IDA PMID:19108950
- SIRT1: involved in, IMP PMID:18485871; IDA PMID:20074560; IBA
- SCMH1: involved in, NAS PMID:10524249; IBA
- COMMD7: involved in, IDA PMID:15799966
- CIRSR: acts upstream of or within, IDA PMID:9874765 | involved in, IDA PMID:9874765; IBA
- ZNF423: acts upstream of or within, IMP PMID:27727273 | involved in, IDA PMID:10660046; IEA
- ZBTB33: involved in, IDA PMID:16354688; IMP PMID:23251453
- PASD1: involved in, IDA PMID:25936801; IBA
- BIRC5: involved in, IMP PMID:20826784
- TMPRSS6: involved in, IMP PMID:25156943; IEA
- NCOR1: involved in, IMP PMID:20812024; ISS
- NIBAN2: involved in, IDA (has input MDM2) PMID:17569660
- TRIM33: involved in, NAS PMID:10022127
- ID1: involved in, IDA PMID:15138269; IEA
- SUMO1 (small ubiquitin like modifier 1): acts upstream of, IDA PMID:15572661 | involved in, IMP PMID:12072434
- BHLHE40: involved in, IDA PMID:12397359; IMP PMID:28797635; IDA PMID:30012868
- PATZ1: involved in, TAS PMID:10713105
- FOXP4: involved in, NAS PMID:25027557
- BCORL1: involved in, NAS PMID:22325352
- BRCA1: involved in, IDA PMID:16288014
- GATA6: involved in, IDA PMID:18177748
- KLF4: involved in, IDA PMID:9422764; IEA
- LANCL2: involved in, IDA PMID:12566319
- ZEB1: involved in, IMP PMID:12937339; IDA PMID:20418909; IEA
- CBX8: involved in, NAS PMID:34680880
- SBNO2 (strawberry notch homolog 2): involved in, IMP PMID:18025162; IBA; IEA
- CDKN2A: involved in, IMP PMID:16901784
- ILF3: involved in, IDA PMID:11739746
- LIMS1: involved in, IDA PMID:21390327
- DEDD2: involved in, NAS PMID:11741985
- SAP18: involved in, IEA; IBA
- HINFP: involved in, IDA PMID:11553631; IDA PMID:14752047; IDA PMID:15541338; IDA PMID:17163457; 1 more
- PHC3: involved in, NAS PMID:34680880; IBA
- RCOR1: involved in, IDA PMID:10449787; NAS PMID:32101746; IBA
- CBX6: involved in, NAS PMID:34680880

Genes annotated directly: involved in, IEA (130):
APEX1 ARK2N ASAH1 BEND6 BPTF BTG2 C1D CASP8AP2 CCAR1 CDY1 CDY2A CDYL CDYL2 CIITA CREG1 DDX20 DDX54 ELK3 ELK4 FLCN FOXE1 GREM1 HES2 HES5 HES7
HIRA HIVEP1 HMGB1P1 HR HSBP1L1 HSF4 HSF5 KLF11 LOC122539214 MAGED1 NAB2 NELFB NELFCD NPAT NR2C1 PARP10 PARP14 PAX4 PDX1 PHF24 PIAS2 PITX1 PPHLN1 PPP1R13L PRAMEF1
PRAMEF10 PRAMEF11 PRAMEF12 PRAMEF13 PRAMEF14 PRAMEF15 PRAMEF17 PRAMEF18 PRAMEF19 PRAMEF2 PRAMEF20 PRAMEF22 PRAMEF25 PRAMEF26 PRAMEF27 PRAMEF33 PRAMEF4 PRAMEF5 PRAMEF6 PRAMEF7 PRAMEF8 PRAMEF9 PRDM6 PRDM8 PRMT5
PTCH1 RASD1 RBBP8 RELB RERE RFC1 RIOX2 RUVBL2 SCAI SF1 SIAH2 SIN3B SIRT6 SIX5 SMO SMTNL1 SNAI1 SOX10 SOX6 SRSF2 TCF4 TCF7 TDP2 TLE3 TLE7
TOB1 TOB2 TRIM11 TRIM22 TRIM6 TRPS1 TSG101 UXT WWTR1 YWHAB ZBTB32 ZC3H4 ZC3H6 ZFP90 ZMYND8 ZNF133 ZNF154 ZNF202 ZNF211 ZNF222 ZNF223 ZNF235 ZNF418 ZNF497 ZNF550
ZNF551 ZNF665 ZNF717 ZNF776 ZNF818P

Genes annotated directly: involved in, IBA (28):
- ZFTA (zinc finger translocation associated)
- SMYD3 (SET and MYND domain containing 3)
- EZH1 (enhancer of zeste 1 polycomb repressive complex 2 subunit)
- MDFI (MyoD family inhibitor)
- ZNF503 (zinc finger protein 503)
- L3MBTL4 (L3MBTL histone methyl-lysine binding protein 4)
- DNMT3A (DNA methyltransferase 3 alpha)
- MIDEAS (mitotic deacetylase associated SANT domain protein)
- AJUBA (ajuba LIM protein)
- SAMD7 (sterile alpha motif domain containing 7)
- MBTD1 (mbt domain containing 1)
- WTIP (WT1 interacting protein)
- SMYD1 (SET and MYND domain containing 1)
- SCML1 (Scm polycomb group protein like 1)
- DNMT3L (DNA methyltransferase 3 like)
- MDFIC2 (MyoD family inhibitor domain containing 2)
- EID2 (EP300 interacting inhibitor of differentiation 2)
- ALX1 (ALX homeobox 1)
- TRIM24 (tripartite motif containing 24)
- SCML2 (Scm polycomb group protein like 2)
- SMYD2 (SET and MYND domain containing 2)
- SAMD11 (sterile alpha motif domain containing 11)
- SFMBT2 (Scm like with four mbt domains 2)
- TRIM66 (tripartite motif containing 66)
- SCML4 (Scm polycomb group protein like 4)
- TRERF1 (transcriptional regulating factor 1)
- KCTD15 (potassium channel tetramerization domain containing 15)
- ZBTB21 (zinc finger and BTB domain containing 21)

Genes annotated directly: involved in, ISS (25):
- ZP3 (zona pellucida glycoprotein 3)
- SETDB2 (SET domain bifurcated histone lysine methyltransferase 2)
- PPARG (peroxisome proliferator activated receptor gamma)
- EHMT1 (euchromatic histone lysine methyltransferase 1)
- ZNF568 (zinc finger protein 568)
- KDM5C (lysine demethylase 5C)
- ZBTB18 (zinc finger and BTB domain containing 18)
- KHDRBS1 (KH RNA binding domain containing, signal transduction associated 1)
- JPH2 (junctophilin 2)
- SOX14 (SRY-box transcription factor 14)
- BMAL1 (basic helix-loop-helix ARNT like 1)
- RORB (RAR related orphan receptor B)
- SOX8 (SRY-box transcription factor 8)
- TWIST2 (twist family bHLH transcription factor 2)
- MYBBP1A (MYB binding protein 1a)
- AHR (aryl hydrocarbon receptor)
- SOX18 (SRY-box transcription factor 18)
- ZIC2 (Zic family zinc finger 2)
- CTBP2 (C-terminal binding protein 2)
- TBX20 (T-box transcription factor 20)
- MAP3K10 (mitogen-activated protein kinase kinase kinase 10)
- IKZF1 (IKAROS family zinc finger 1)
- PPARD (peroxisome proliferator activated receptor delta)
- RIPPLY1 (ripply transcriptional repressor 1)
- LHX9 (LIM homeobox 9)

Genes annotated directly: involved in, ISS; IEA (39):
ZSCAN10, BHLHE41, NKX6-2, PLCB1, NMNAT1, NKX2-1, DMBX1, LHX1, FOXD1, SUV39H2, WWP1, ATOH8, MAGEL2, RIOX1, INPP5K, FERD3L, KLF10, PSPC1, NR0B2, GLIS2, ZNF706, PER1, CEBPA, SIX4, CTBP1,
TBX21, CAPN3, CIC, PER2, CLOCK, MSX2, ZBED6, NONO, NPAS1, SFPQ, SIN3A, MESP1, POU3F3, NOTCH1

Genes annotated directly: involved in, ISS; IBA; IEA (5):
CIART MDFIC ZNF541 VGLL4 ZNF318

Shown not to apply (2):
- RBM15 (RNA binding motif protein 15): involved in, IDA PMID:16129689
- RBM15B (RNA binding motif protein 15B): involved in, IDA PMID:16129689

Complexes and other annotated entities (97):
- FOXP2 transcription factor homodimer: involved in, IDA PMID:25027557
- DREAM transcriptional repressor complex, RBL1 variant: involved in, NAS PMID:23842645
- Polycomb repressive complex 1, RING2-PCGF2-CBX6-PHC2 variant: involved in, NAS PMID:34680880
- Polycomb repressive complex 1, RING2-PCGF2-CBX2-PHC1 variant: involved in, NAS PMID:34680880
- Polycomb repressive complex 1, RING2-PCGF2-CBX7-PHC2 variant: involved in, NAS PMID:34680880
- Polycomb repressive complex 1, RING1-PCGF4-CBX2-PHC2 variant: involved in, NAS PMID:34680880
- Polycomb repressive complex 1, RING2-PCGF4-CBX6-PHC3 variant: involved in, NAS PMID:34680880
- Polycomb repressive complex 1, RING2-PCGF4-CBX4-PHC2 variant: involved in, NAS PMID:34680880
- Polycomb repressive complex 1, RING1-PCGF4-CBX8-PHC3 variant: involved in, NAS PMID:34680880
- FOXP2-FOXP4 transcription factor complex: involved in, NAS PMID:25027557
- Polycomb repressive complex 1, RING1-PCGF4-CBX2-PHC3 variant: involved in, NAS PMID:34680880
- Non-canonical polycomb repressive complex 1.2, RNF2-YAF2 variant: involved in, NAS PMID:22325352
- CoREST transcriptional corepressor complex, RCOR2-HDAC1 variant: involved in, NAS PMID:32101746
- Polycomb repressive complex 1, RING2-PCGF4-CBX8-PHC1 variant: involved in, NAS PMID:34680880
- Polycomb repressive complex 1, RING2-PCGF2-CBX7-PHC1 variant: involved in, NAS PMID:34680880
- Polycomb repressive complex 1, RING1-PCGF4-CBX7-PHC3 variant: involved in, NAS PMID:34680880
- Polycomb repressive complex 1, RING1-PCGF4-CBX7-PHC2 variant: involved in, NAS PMID:34680880
- Polycomb repressive complex 1, RING2-PCGF4-CBX4-PHC1 variant: involved in, NAS PMID:34680880
- Polycomb repressive complex 1, RING2-PCGF2-CBX8-PHC3 variant: involved in, NAS PMID:34680880
- Polycomb repressive complex 1, RING1-PCGF2-CBX4-PHC2 variant: involved in, NAS PMID:34680880
- Polycomb repressive complex 1, RING1-PCGF4-CBX2-PHC1 variant: involved in, NAS PMID:34680880
- Polycomb repressive complex 1, RING2-PCGF4-CBX6-PHC1 variant: involved in, NAS PMID:34680880
- Polycomb repressive complex 1, RING2-PCGF2-CBX4-PHC1 variant: involved in, NAS PMID:34680880
- FOXP1 transcription factor homodimer: involved in, IDA PMID:20950788
- Polycomb repressive complex 1, RING1-PCGF2-CBX7-PHC2 variant: involved in, NAS PMID:34680880
- Non-canonical polycomb repressive complex 1.1, RING2-PCGF1-YAF2 variant: involved in, NAS PMID:22325352
- CoREST transcriptional corepressor complex, RCOR1-HDAC2 variant: involved in, NAS PMID:32101746
- Non-canonical polycomb repressive complex 1.4, RING1-YAF2 variant: involved in, NAS PMID:22325352
- Polycomb repressive complex 1, RING2-PCGF2-CBX4-PHC3 variant: involved in, NAS PMID:34680880
- Polycomb repressive complex 1, RING2-PCGF4-CBX4-PHC3 variant: involved in, NAS PMID:34680880
- MIER1 histone deacetylase complex, HDAC1 variant: involved in, IEA
- eNoSc complex: involved in, IMP PMID:18485871
- Non-canonical polycomb repressive complex 1.6, RING2-YAF2 variant: involved in, NAS PMID:22325352
- Non-canonical polycomb repressive complex 1.4, RNF2-RYBP variant: involved in, NAS PMID:22325352
- Polycomb repressive complex 1, RING1-PCGF2-CBX8-PHC3 variant: involved in, NAS PMID:34680880
- CoREST transcriptional corepressor complex, RCOR1-HDAC1 variant: involved in, NAS PMID:32101746
- Non-canonical polycomb repressive complex 1.4, RNF2-YAF2 variant: involved in, NAS PMID:22325352
- Polycomb repressive complex 1, RING1-PCGF4-CBX4-PHC3 variant: involved in, NAS PMID:34680880
- Non-canonical polycomb repressive complex 1.6, RING1-RYBP variant: involved in, NAS PMID:22325352
- Polycomb repressive complex 1, RING2-PCGF2-CBX6-PHC3 variant: involved in, NAS PMID:34680880
- FOXP1-FOXP2 transcription factor complex: involved in, NAS PMID:25027557
- Polycomb repressive complex 1, RING2-PCGF2-CBX4-PHC2 variant: involved in, NAS PMID:34680880
- TP53-MDM2-MDM4 transcription regulation complex: involved in, IDA PMID:9271120
- Polycomb repressive complex 1, RING2-PCGF2-CBX8-PHC1 variant: involved in, NAS PMID:34680880
- Non-canonical polycomb repressive complex 1.2, RING1-YAF2 variant: involved in, NAS PMID:22325352
- Polycomb repressive complex 1, RING1-PCGF2-CBX4-PHC1 variant: involved in, NAS PMID:34680880
- Polycomb repressive complex 1, RING1-PCGF2-CBX7-PHC3 variant: involved in, NAS PMID:34680880
- Polycomb repressive complex 1, RING1-PCGF2-CBX8-PHC1 variant: involved in, NAS PMID:34680880
- DREAM transcriptional repressor complex, RBL2 variant: involved in, NAS PMID:23842645
- Polycomb repressive complex 1, RING1-PCGF2-CBX6-PHC3 variant: involved in, NAS PMID:34680880
- L3MBTL1 complex: involved in, IMP PMID:17540172
- Polycomb repressive complex 1, RING1-PCGF2-CBX2-PHC3 variant: involved in, NAS PMID:34680880
- Polycomb repressive complex 1, RING2-PCGF2-CBX2-PHC3 variant: involved in, NAS PMID:34680880
- Polycomb repressive complex 1, RING2-PCGF4-CBX7-PHC3 variant: involved in, NAS PMID:34680880
- Polycomb repressive complex 1, RING2-PCGF4-CBX8-PHC3 variant: involved in, NAS PMID:34680880
- Polycomb repressive complex 1, RING1-PCGF2-CBX4-PHC3 variant: involved in, NAS PMID:34680880
- Polycomb repressive complex 1, RING1-PCGF2-CBX7-PHC1 variant: involved in, NAS PMID:34680880
- TP53-MDM4 transcription regulation complex: involved in, NAS PMID:16492744
- Non-canonical polycomb repressive complex 1.1, RING1-PCGF1-YAF2 variant: involved in, NAS PMID:22325352
- Polycomb repressive complex 1, RING1-PCGF4-CBX4-PHC1 variant: involved in, NAS PMID:34680880
- Polycomb repressive complex 1, RING1-PCGF4-CBX6-PHC3 variant: involved in, NAS PMID:34680880
- Polycomb repressive complex 1, RING1-PCGF4-CBX8-PHC2 variant: involved in, NAS PMID:34680880
- FOXP1-FOXP4 transcription factor complex: involved in, NAS PMID:25027557
- Polycomb repressive complex 1, RING2-PCGF4-CBX2-PHC3 variant: involved in, NAS PMID:34680880
- Polycomb repressive complex 1, RING1-PCGF4-CBX4-PHC2 variant: involved in, NAS PMID:34680880
- Polycomb repressive complex 1, RING1-PCGF2-CBX2-PHC1 variant: involved in, NAS PMID:34680880
- Non-canonical polycomb repressive complex 1.6, RING2-RYBP variant: involved in, NAS PMID:22325352
- Non-canonical polycomb repressive complex 1.4, RING1-RYBP variant: involved in, NAS PMID:22325352
- Polycomb repressive complex 1, RING1-PCGF2-CBX6-PHC2 variant: involved in, NAS PMID:34680880
- Polycomb repressive complex 1, RING2-PCGF4-CBX2-PHC2 variant: involved in, NAS PMID:34680880
- Polycomb repressive complex 1, RING1-PCGF2-CBX6-PHC1 variant: involved in, NAS PMID:34680880
- Polycomb repressive complex 1, RING2-PCGF4-CBX7-PHC2 variant: involved in, NAS PMID:34680880
- CoREST transcriptional corepressor complex, RCOR2-HDAC2 variant: involved in, NAS PMID:32101746
- Polycomb repressive complex 1, RING1-PCGF4-CBX6-PHC2 variant: involved in, NAS PMID:34680880
- CoREST transcriptional corepressor complex, RCOR3-HDAC2 variant: involved in, NAS PMID:32101746
- Polycomb repressive complex 1, RING1-PCGF2-CBX8-PHC2 variant: involved in, NAS PMID:34680880
- CoREST transcriptional corepressor complex, RCOR3-HDAC1 variant: involved in, NAS PMID:32101746
- Non-canonical polycomb repressive complex 1.2, RNF2-RYBP variant: involved in, NAS PMID:22325352
- Polycomb repressive complex 1, RING1-PCGF4-CBX7-PHC1 variant: involved in, NAS PMID:34680880
- Polycomb repressive complex 1, RING2-PCGF2-CBX2-PHC2 variant: involved in, NAS PMID:34680880
- Polycomb repressive complex 1, RING1-PCGF2-CBX2-PHC2 variant: involved in, NAS PMID:34680880
- Non-canonical polycomb repressive complex 1.1, RING2-PCGF1-RYBP variant: involved in, NAS PMID:22325352
- MBD3/NuRD nucleosome remodeling and deacetylase complex: involved in, NAS PMID:22560079
- Polycomb repressive complex 1, RING2-PCGF4-CBX8-PHC2 variant: involved in, NAS PMID:34680880
- Polycomb repressive complex 1, RING1-PCGF4-CBX6-PHC1 variant: involved in, NAS PMID:34680880
- TP53-MDM2 transcription regulation complex: involved in, IDA PMID:9271120
- Non-canonical polycomb repressive complex 1.2, RING1-RYBP variant: involved in, NAS PMID:22325352
- Polycomb repressive complex 1, RING2-PCGF4-CBX2-PHC1 variant: involved in, NAS PMID:34680880
- Polycomb repressive complex 1, RING2-PCGF2-CBX6-PHC1 variant: involved in, NAS PMID:34680880
- Polycomb repressive complex 1, RING2-PCGF2-CBX7-PHC3 variant: involved in, NAS PMID:34680880
- Polycomb repressive complex 1, RING2-PCGF2-CBX8-PHC2 variant: involved in, NAS PMID:34680880
- Polycomb repressive complex 1, RING2-PCGF4-CBX6-PHC2 variant: involved in, NAS PMID:34680880
- Non-canonical polycomb repressive complex 1.1, RING1-PCGF1-RYBP variant: involved in, NAS PMID:22325352
- Polycomb repressive complex 1, RING2-PCGF4-CBX7-PHC1 variant: involved in, NAS PMID:34680880
- Polycomb repressive complex 1, RING1-PCGF4-CBX8-PHC1 variant: involved in, NAS PMID:34680880
- FOXP3 transcription factor homodimer: involved in, NAS PMID:25567984
- Non-canonical polycomb repressive complex 1.6, RING1-YAF2 variant: involved in, NAS PMID:22325352

GO term: negative regulation of DNA-templated transcription
Any process that stops, prevents, or reduces the frequency, rate or extent of cellular DNA-templated transcription.
Identifier: GO:0045892
Synonyms: down regulation of transcription, DNA-dependent; down-regulation of transcription, DNA-dependent; downregulation of transcription, DNA-dependent; negative regulation of cellular transcription, DNA-dependent; negative regulation of transcription, DNA-dependent; negative regulation of transcription, DNA-templated
Parent terms: is a regulation of DNA-templated transcription; is a negative regulation of RNA biosynthetic process
Regulates: negatively regulates DNA-templated transcription
Child terms with annotated genes: negative regulation of transcription by RNA polymerase II (953); negative regulation of transcription by RNA polymerase I (9); negative regulation of transcription by RNA polymerase III (4); negative regulation of DNA-templated transcription, elongation (25); negative regulation of termination of DNA-templated transcription (2); negative regulation of lncRNA transcription (2); negative regulation of miRNA transcription (27); negative regulation of DNA-templated transcription initiation (14)
